Organism: Mus musculus
Source: miEAA, GO Annotations indirect mature

microRNAs (83):
- mmu-let-7b-5p
- mmu-miR-103-3p
- mmu-miR-106a-5p
- mmu-miR-126a-3p
- mmu-miR-129-5p
- mmu-miR-135b-5p
- mmu-miR-144-3p
- mmu-miR-146a-5p
- mmu-miR-148a-3p
- mmu-miR-149-5p
- mmu-miR-150-5p
- mmu-miR-152-3p
- mmu-miR-155-5p
- mmu-miR-15a-5p
- mmu-miR-16-5p
- mmu-miR-17-3p
- mmu-miR-17-5p
- mmu-miR-18a-5p
- mmu-miR-19a-3p
- mmu-miR-19b-3p
- mmu-miR-1a-3p
- mmu-miR-205-5p
- mmu-miR-208a-5p
- mmu-miR-20a-5p
- mmu-miR-20b-5p
- mmu-miR-214-3p
- mmu-miR-216a-5p
- mmu-miR-217-5p
- mmu-miR-219a-5p
- mmu-miR-21a-5p
- mmu-miR-223-3p
- mmu-miR-23a-5p
- mmu-miR-26a-5p
- mmu-miR-26b-5p
- mmu-miR-297a-5p
- mmu-miR-29a-3p
- mmu-miR-29b-1-5p
- mmu-miR-29b-3p
- mmu-miR-301a-3p
- mmu-miR-3095-5p
- mmu-miR-31-5p
- mmu-miR-324-3p
- mmu-miR-329-3p
- mmu-miR-335-3p
- mmu-miR-340-5p
- mmu-miR-344d-3p
- mmu-miR-344e-3p
- mmu-miR-3473a
- mmu-miR-362-3p
- mmu-miR-362-5p
- mmu-miR-365-3p
- mmu-miR-369-3p
- mmu-miR-374b-5p
- mmu-miR-381-3p
- mmu-miR-3971
- mmu-miR-410-3p
- mmu-miR-425-5p
- mmu-miR-466f-3p
- mmu-miR-466f-5p
- mmu-miR-466h-5p
- mmu-miR-466i-3p
- mmu-miR-466j
- mmu-miR-466l-3p
- mmu-miR-466m-3p
- mmu-miR-466m-5p
- mmu-miR-466o-3p
- mmu-miR-466q
- mmu-miR-486a-5p
- mmu-miR-494-3p
- mmu-miR-499-5p
- mmu-miR-532-3p
- mmu-miR-539-3p
- mmu-miR-568
- mmu-miR-669f-3p
- mmu-miR-669m-5p
- mmu-miR-670-5p
- mmu-miR-687
- mmu-miR-696
- mmu-miR-703
- mmu-miR-7b-5p
- mmu-miR-873a-5p
- mmu-miR-9-5p
- mmu-miR-93-5p

microRNA set: platelet-derived growth factor receptor binding (GO:0005161)
